Drugs and their targets in the Therapeutic Target Database (DSigDB)
Organism: Homo sapiens

CHEMBL66071: inhibitor of PDGFRA, PDGFRB
CHEMBL307093: inhibitor of PDGFRA, PDGFRB
CHEMBL302491: inhibitor of PDGFRA, PDGFRB
CHEMBL66868: inhibitor of PDGFRA, PDGFRB
CHEMBL86664: inhibitor of PDGFRA, PDGFRB
CHEMBL70149: inhibitor of PDGFRA, PDGFRB
CHEMBL329622: inhibitor of PDGFRA, PDGFRB
CHEMBL66718: inhibitor of PDGFRA, PDGFRB
4-(1H-benzimidazol-1-yl)aniline: inhibitor of PDGFRA, PDGFRB
CHEMBL65858: inhibitor of PDGFRA, PDGFRB
RG-13022: inhibitor of PDGFRA, PDGFRB
CHEMBL304668: inhibitor of PDGFRA, PDGFRB
CHEMBL68401: inhibitor of PDGFRA, PDGFRB
CHEMBL308466: inhibitor of PDGFRA, PDGFRB
CHEMBL68184: inhibitor of PDGFRA, PDGFRB
1H-Benzimidazole, 5-methoxy-1-phenyl-: inhibitor of PDGFRA, PDGFRB
CHEMBL90780: inhibitor of PDGFRA, PDGFRB
CHEMBL66618: inhibitor of PDGFRA, PDGFRB
CHEMBL66785: inhibitor of PDGFRA, PDGFRB
CHEMBL309116: inhibitor of PDGFRA, PDGFRB
CHEMBL63575: inhibitor of PDGFRA, PDGFRB
CHEMBL66932: inhibitor of PDGFRA, PDGFRB
1-Phenyl-5-hydroxybenzimidazole: inhibitor of PDGFRA, PDGFRB
CHEMBL69585: inhibitor of PDGFRA, PDGFRB
CHEMBL70130: inhibitor of PDGFRA, PDGFRB
CHEMBL66063: inhibitor of PDGFRA, PDGFRB
CHEMBL87083: inhibitor of PDGFRA, PDGFRB
CHEMBL66981: inhibitor of PDGFRA, PDGFRB
CHEMBL280069: inhibitor of PDGFRA, PDGFRB
CHEMBL86717: inhibitor of PDGFRA, PDGFRB
5,7-dimethoxy-3-(pyridin-4-yl)quinoline: inhibitor of PDGFRA, PDGFRB
CHEMBL66643: inhibitor of PDGFRA, PDGFRB
CHEMBL67424: inhibitor of PDGFRA, PDGFRB
CHEMBL67702: inhibitor of PDGFRA, PDGFRB
CHEMBL67219: inhibitor of PDGFRA, PDGFRB
5-Substituted 1-Phenylbenzimidazole 22: inhibitor of PDGFRA, PDGFRB
CHEMBL69378: inhibitor of PDGFRA, PDGFRB
CHEMBL543669: inhibitor of PDGFRA, PDGFRB
CHEMBL304333: inhibitor of PDGFRA, PDGFRB
CHEMBL66100: inhibitor of PDGFRA, PDGFRB
